Arthritis, Adjuvant-Induced
Homo sapiens, DisGeNET, curated associations

UMLS: C0003865
Class: Experimental Model of Disease

Associated genes (40):
- AHR (aryl hydrocarbon receptor): score 0.30; CTD; 1 papers
- ALB (albumin): score 0.30; CTD; 1 papers
- CALCA (calcitonin related polypeptide alpha): score 0.30; CTD; 1 papers
- CAT (catalase): score 0.30; CTD; 1 papers
- CD69 (CD69 molecule): score 0.30; CTD; 1 papers
- COL2A1 (collagen type II alpha 1 chain): score 0.30; CTD; 9 papers
- CP (ceruloplasmin): score 0.30; CTD; 1 papers
- CRP (C-reactive protein): score 0.30; CTD; 1 papers
- DNMT1 (DNA methyltransferase 1): score 0.30; CTD; 1 papers
- EGFR (epidermal growth factor receptor): score 0.30; CTD; 1 papers
- ACSL1 (acyl-CoA synthetase long chain family member 1): score 0.30; CTD; 1 papers
- ACSL4 (acyl-CoA synthetase long chain family member 4): score 0.30; CTD; 1 papers
- GSK3B (glycogen synthase kinase 3 beta): score 0.30; CTD; 1 papers
- IFNG (interferon gamma): score 0.30; CTD; 2 papers
- IL1B (interleukin 1 beta): score 0.30; CTD; 4 papers
- IL4 (interleukin 4): score 0.30; CTD; 1 papers
- IL6 (interleukin 6): score 0.30; CTD; 3 papers
- IL10 (interleukin 10): score 0.30; CTD; 2 papers
- IL13 (interleukin 13): score 0.30; CTD; 1 papers
- IL17A (interleukin 17A): score 0.30; CTD; 1 papers
- LEP (leptin): score 0.30; CTD; 1 papers
- MMP3 (matrix metallopeptidase 3): score 0.30; CTD; 1 papers
- MPO (myeloperoxidase): score 0.30; CTD; 1 papers
- TNFRSF11B (TNF receptor superfamily member 11b): score 0.30; CTD; 1 papers
- ABCB1 (ATP binding cassette subfamily B member 1): score 0.30; CTD; 1 papers
- PTGER4 (prostaglandin E receptor 4): score 0.30; CTD; 1 papers
- RAG2 (recombination activating 2): score 0.30; CTD; 1 papers
- SAA1 (serum amyloid A1): score 0.30; CTD; 1 papers
- SFRP4 (secreted frizzled related protein 4): score 0.30; CTD; 1 papers
- STAT1 (signal transducer and activator of transcription 1): score 0.30; CTD; 1 papers
- STAT3 (signal transducer and activator of transcription 3): score 0.30; CTD; 2 papers
- TAC1 (tachykinin precursor 1): score 0.30; CTD; 1 papers
- TNF (tumor necrosis factor): score 0.30; CTD; 9 papers
- VEGFA (vascular endothelial growth factor A): score 0.30; CTD; 2 papers
- IL33R (interleukin 33 receptor): score 0.30; CTD; 1 papers
- ADIPOQ (adiponectin, C1Q and collagen domain containing): score 0.30; CTD; 1 papers
- ACSL5 (acyl-CoA synthetase long chain family member 5): score 0.30; CTD; 1 papers
- TXNDC5 (thioredoxin domain containing 5): score 0.30; CTD; 1 papers
- IL33 (interleukin 33): score 0.30; CTD; 1 papers
- MIR152 (microRNA 152): score 0.30; CTD; 1 papers
